Organism: Caenorhabditis elegans
Source: Alliance of Genome Resources curated wild-type expression

Genes expressed here (3):
- egl-18 (Putative transcription factor egl-18): (Nematoda Life Stage, in situ reporter) PMID:11532911
- elt-6 (Transcription factor elt-6): (Nematoda Life Stage, in situ reporter) PMID:11532911
- hlh-2 (Helix-loop-helix protein hlh-2): (Nematoda Life Stage, immunohistochemistry) PMID:9187144

Structure: ABarppaa
embryonic cell
Identifier: WBbt:0006465
Parent terms: is a embryonic cell
